LILRB1-AS1
Homo sapiens, Enrichr library lncHUB lncRNA Co-Expression

Set type: genes whose expression correlates most with the named gene across public RNA-seq samples
Resource: https://amp.pharm.mssm.edu/lnchub/

Genes (100):
CD48 PTPN6 SIRPD CD300LB CD300C LILRB1 C1orf162 C19orf38 CIITA LCP2 LCP1 GPR65 CLEC12A NFAM1 CYBB AIF1 ADCY7 CFP RNF166 ITGAL MNDA ARHGAP25 PILRA CD180 ADGRE1
HK3 PARP15 RIPOR2 POU2F2 FGR THEMIS2 LILRA5 MS4A14 JAK3 SCIMP ADGRE3 PLCB2 WDFY4 RASGRP4 SNX20 NLRC4 SPI1 MARCHF1 LAPTM5 PTPRC PATL2 MILR1 TLR8 CD86 WAS
MPEG1 DOCK2 CD37 CYTIP ITGB2 FYB1 ARRB2 CYTH4 NCF1 EVI2B SIGLEC9 FGD2 MEFV FMNL1 CX3CR1 AKNA P2RY13 LILRB3 LILRA1 ARHGAP9 SELPLG TNFRSF1B BTK LST1 ARHGAP30
ITGAM CD300E IL10RA PLEK SMAP2 IL12RB1 CD53 ITGAX PIK3R5 CTSS HVCN1 CR1 MYO1F RASAL3 FCN1 NCF2 AOAH BIN2 NCKAP1L DOK3 MS4A6A CCR2 HCLS1 LILRA6 LILRB2
